Disease: Charcot-Marie-Tooth disease X-linked recessive 4
Species: Caenorhabditis elegans
Database: Alliance of Genome Resources disease annotations
Description: A Charcot-Marie-Tooth disease X-linked that has material basis in mutation in the AIFM1 gene on chromosome Xq26.
Identifier: DOID:0110212
Synonyms: axonal motor-sensory neuropathy with deafness and mental retardation; Charcot-Marie-Tooth disease with deafness and mental retardation; Charcot-Marie-Tooth disease X-linked recessive, type 4; CMT4X; CMTX4; Cowchock syndrome
Parent terms: is a Charcot-Marie-Tooth disease type X; is a X-linked recessive disease; is a sensorineural hearing loss; is a X-Linked Intellectual Developmental Disorders
Evidence codes: IEA electronic annotation

Associated genes (1):
- wah-1 (Pyr_redox_2 domain-containing protein): implicated via orthology, IEA based on AIFM1 (Hsa)
